PFOCR Pathways 2023
Organism: Homo sapiens
Source: Enrichr
Each entry lists genes read from a pathway figure of a published paper.

## PMC6819784 F2
Genes: IFNGR1, IFNG, UCP2, F2, TLR4

## PMC6820523 F9
Genes: STAT1, TBK1, IRF3, CGAS, TYK2, APOL1, JAK1

## PMC6820534 F6
Genes: GRK5, FLNA, FLNB, PLAU, CD47, GRPR, CDC42

## PMC6821048 F7
Genes: CASP8, CASP7, CASP10, TRADD, CASP3, FADD, TRAF2, IKBKE

## PMC5706558 F8
Genes: GSN, INS2, APC, PXN, F2, INS, VCL

## PMC6824679 F2
Genes: TG, PC, MBOAT7, PCX, TAMM41, PGP, LPA

## PMC6824835 F2
Genes: TGFB1, SMAD3, SMAD2, AKAP12, AKAP5, TGFBR1, TGFBR2

## PMC6826302 F2
Genes: IRS1, IRS2, IGFBP3, IGF1, IGF1R

## PMC6826302 F3
Genes: TLR2, EGF, SPARC, VDR, IGFBP5

## PMC6826893 F5
Genes: DUSP10, TH, DUSP1, FOXM1, SKP2

## PMC6826908 F1
Genes: RNF43, ZNRF3, APC, LGR5, LGR4

## PMC6826966 F2
Genes: FLT3, ZBTB16, TNF, RARA, BCOR, MTOR, PML

## PMC6826985 F6
Genes: PLN, BCR, CAV3, CAV2, CD38, MCU

## PMC6827009 F6
Genes: CRP, LDHC, ACE, CREM, TSSK2, PRKACA

## PMC6827255 F1
Genes: STAT1, TBK1, STAT2, IRF3, IRF9, CGAS

## PMC2807212 F2
Genes: HHAT, APC, SMO, SUFU, PTCH1

## PMC6828590 F13
Genes: SRC, CASP9, BAD, PIR, PBK, CDC42

## PMC6829074 F1
Genes: FAS, TRADD, FADD, TRAF2, BID, FOXO3, FOXO1

## PMC6829074 F2
Genes: IL18BP, MYD88, TRAF6, IRAK1, IRAK4

## PMC6829200 F1
Genes: C5, CFI, CFH, TCN1, CS, C3

## PMC7483921 F7
Genes: GSK3B, APC, WNT3A, CPD, RAC1

## PMC7560934 F1
Genes: SLC16A1, KCNJ11, HNF1A, ABCC8, HNF4A, CACNA1D, HK1, GCK

## PMC6829404 F8
Genes: SRC, EGF, MMP2, MMP9, EGFR, JAK2

## PMC6829479 S1
Genes: PCNA, CCNA1, CCNB2, CCNE1, ATRIP

## PMC4905167 F1
Genes: SSB, FANCD2, PARP1, ATM, BRCA2

## PMC7687005 F8
Genes: TGFB1, SMAD3, SMAD2, SMAD4, LRG1, SMAD7

## PMC6830079 F3
Genes: CXCL10, CCL12, APC, STAT1, STAT3, CCL2, TNF, CGAS

## PMC6830101 F12
Genes: BMPR2, SMAD5, BMP2, SMAD4, SMAD1

## PMC6830338 F1
Genes: AR, TIGAR, STAT3, PTEN, GAPDH-PS15, MTOR, GAPDH, PARP14

## PMC3102695 F5
Genes: CEBPA, ARHGEF11, STAT3, UBTF, GFAP, LETMD1, KLF2

## PMC3203685 F1
Genes: RHEB, MLST8, TSC2, RICTOR, PDK1

## PMC6830904 F1
Genes: NNMT, NMNAT2, NAMPT, NMNAT1, NRK, AOX1, CD38, NMNAT3

## PMC6831867 F2
Genes: NOX4, SOD3, NOX1, SOD1, SOD2

## PMC6832112 F1
Genes: MMP2, STAT3, GAB1, ADAM10, GRB2, MMP9, EGFR

## PMC6321920 F1
Genes: PCNA, RRM2, E2F1, CDK2, KDM6A, KDM6B

## PMC6832561 F3
Genes: SRC, CASP9, NOS3, BAD, PTGS2

## PMC6832650 F6
Genes: MMP2, TIMP1, TIMP2, GRB2, MMP9

## PMC6834141 F2
Genes: CCND1, STAT3, LIF, FADD, IGF1, TNF

## PMC3626681 F1
Genes: AASS, ALDH7A1, AADAT, PIPOX, ECHS1, ACAA2, GCDH

## PMC6834480 F5
Genes: ADAM17, MMP14, MMP2, ATM, ADAM10, ATR

